# homologous chromosome pairing at meiosis

Organism: Rattus norvegicus
Source: Gene Ontology annotations
Aspect: biological process
Evidence codes: IBA biological aspect of ancestor; IEA electronic annotation; ISO sequence orthology; ISS sequence or structural similarity

The meiotic cell cycle process where side by side pairing and physical juxtaposition of homologous chromosomes is created during meiotic prophase. Homologous chromosome pairing begins when the chromosome arms begin to pair from the clustered telomeres and ends when synaptonemal complex or linear element assembly is complete.

Genes annotated directly (19):
- Ankrd31 (ankyrin repeat domain 31): involved in, ISO
- Dmc1 (DNA meiotic recombinase 1): acts upstream of or within, ISO | involved in, IEA; ISO
- Fancd2 (FA complementation group D2): acts upstream of or within, ISO | involved in, IBA
- Fbxo47 (F-box protein 47): involved in, ISO
- Iho1 (interactor of HORMAD1 1): involved in, IBA; ISO
- Majin (membrane anchored junction protein): acts upstream of or within, ISO | involved in, ISS; IBA; ISO
- Mei4 (meiotic double-stranded break formation protein 4): acts upstream of or within, ISO | involved in, IBA
- Meiob (meiosis specific with OB-fold): involved in, ISS; IEA; ISO
- Mnd1 (meiotic nuclear divisions 1): involved in, IEA; ISO
- Morc2b (microrchidia 2B): involved in, IEA
- Psmc3ip (PSMC3 interacting protein): involved in, IBA; ISO
- Rnf212b (ring finger protein 212B): involved in, IBA; IEA; ISO
- Six6os1 (Six6 opposite strand transcript 1): involved in, ISO
- Spata22 (spermatogenesis associated 22): acts upstream of or within, ISO | involved in, IEA
- Spidr (scaffold protein involved in DNA repair): involved in, IEA; ISO
- Terb1 (telomere repeat binding bouquet formation protein 1): acts upstream of or within, ISO | involved in, IBA; IEA; ISO
- Terb2 (telomere repeat binding bouquet formation protein 2): acts upstream of or within, ISO | involved in, IBA; IEA; ISO
- Tex15 (testis expressed 15, meiosis and synapsis associated): acts upstream of or within, ISO | involved in, IEA
- Zcwpw1 (zinc finger CW-type and PWWP domain containing 1): acts upstream of or within, ISO | involved in, ISO

Genes annotated directly: acts upstream of or within, ISO (19):
- Msh4 (mutS homolog 4)
- Msh5 (mutS homolog 5)
- Brip1 (BRCA1 interacting DNA helicase 1)
- Mre11 (MRE11 double strand break repair nuclease)
- Ccne2 (cyclin E2)
- Ccne1 (cyclin E1)
- Spo11 (SPO11 initiator of meiotic double strand breaks)
- Rec8 (REC8 meiotic recombination protein)
- Kash5 (KASH domain containing 5)
- Ndc1 (NDC1 transmembrane nucleoporin)
- Bend2 (BEN domain containing 2)
- Mlh1 (mutL homolog 1)
- Wapl (WAPL cohesin release factor)
- Mael (maelstrom spermatogenic transposon silencer)
- Stag3 (STAG3 cohesin complex component)
- Sycp3 (synaptonemal complex protein 3)
- Sun1 (Sad1 and UNC84 domain containing 1)
- Hormad1 (HORMA domain containing 1)
- Rad21l1 (RAD21 cohesin complex component like 1)

Genes annotated directly: involved in, ISS; ISO (4):
Skp1, Sirt7, Sycp1, Prdm9

Further genes annotated to more specific terms (21):
Ago4, Bag6, C14h1orf146, Ccnb1ip1, Cpeb1, Ehmt2, Hormad2, Mcmdc2, Meioc, Mlh3, Rnf212, Shoc1, Syce1, Syce1l, Syce2, Syce3, Syde1, Tex11, Tex12, Trip13, Ube2b

Identifier: GO:0007129
Parent terms: is a chromosome organization involved in meiotic cell cycle; part of homologous chromosome segregation
Child terms with annotated genes: synaptonemal complex assembly (27); chiasma assembly (9)
